Organism: Rattus norvegicus
Source: Alliance of Genome Resources disease annotations
Evidence codes: IEA electronic annotation

Associated genes (3):
- Hsd17b12 (hydroxysteroid (17-beta) dehydrogenase 12): implicated via orthology, IEA based on IFA38 (Sce)
- Hsdl1 (hydroxysteroid dehydrogenase like 1): implicated via orthology, IEA based on IFA38 (Sce)
- Hsd17b3 (hydroxysteroid (17-beta) dehydrogenase 3): implicated via orthology, IEA based on IFA38 (Sce)

Further genes annotated to more specific terms (4):
- Cyp19a1 (cytochrome P450, family 19, subfamily a, polypeptide 1)
- Hdac8 (histone deacetylase 8)
- Hsd17b4 (hydroxysteroid (17-beta) dehydrogenase 4)
- Las1l (LAS1-like, ribosome biogenesis factor)

Disease: gynecomastia
A disorder of sexual development that is characterized by enlargement or swelling of male breast tissue resulting from elevated male estrogen levels or imbalanced estrogen and testosterone levels.
Identifier: DOID:12698
Synonyms: Adolescent Gynecomastia; Male Breast Enlargement
Parent terms: is a disorder of sexual development; is a breast disease
Child terms with annotated genes: Wilson-Turner syndrome (2); aromatase excess syndrome (1); 17-beta hydroxysteroid dehydrogenase 3 deficiency (2)
